Compound: 1,10-phenanthroline
Species: Homo sapiens
Database: DSigDB
Evidence: text mining of abstracts

Genes named with it (8):
- ALB (albumin): PMID 22839679, 24467343, 20717588, 24131470, 24114320, 22559171
- CPQ (carboxypeptidase Q): PMID 21787929, 21167291, 20938753, 22609952, 21640431, 22808738
- CXCR1 (C-X-C motif chemokine receptor 1): PMID 22462638, 22907669, 21753966, 21212892, 23468730, 24427000
- EREG (epiregulin): PMID 24895493, 23001132, 23743042, 23268204, 24607473, 20688561
- F9 (coagulation factor IX): PMID 21635975, 24698848, 24114320, 20472730, 19646466, 21355074
- MMP2 (matrix metallopeptidase 2): PMID 24613299, 24613299, 24136115, 24442316, 24442316
- MMP24 (matrix metallopeptidase 24): PMID 21647705, 20384341, 21130897, 22975266, 20568769, 24021205
- PARN (poly(A)-specific ribonuclease): PMID 23933563, 23590550, 23474654, 23728518, 23256754, 24549332
